# dusp3

Organism: Homo sapiens
Source: Harmonizome dataset GeneRIF Biological Term Annotations
Set type: biological term
Association: gene-biological term associations from literature-supported statements describing functions of genes
Measurement: association by literature curation

dual specificity phosphatase 3. The protein encoded by this gene is a member of the dual specificity protein phosphatase subfamily. These phosphatases inactivate their target kinases by dephosphorylating both the phosphoserine/threonine and phosphotyrosine residues. They negatively regulate members of the mitogen-activated protein (MAP) kinase superfamily (MAPK/ERK, SAPK/JNK, p38), which are associated with cellular proliferation and differentiation. Different members of the family of dual specificity phosphatases show distinct substrate specificities for various MAP kinases, different tissue distribution and subcellular localization, and different modes of inducibility of their expression by extracellular stimuli. This gene maps in a region that contains the BRCA1 locus which confers susceptibility to breast and ovarian cancer. Although DUSP3 is expressed in both breast and ovarian tissues, mutation screening in breast cancer pedigrees and in sporadic tumors was negative, leading to the conclusion that this gene is not BRCA1. [provided by RefSeq, Jul 2008] (NCBI Entrez Gene Database, 1845)

Genes (2):
- DUSP3 (dual specificity phosphatase 3)
- KDM2A (lysine demethylase 2A)
